# ribonucleoprotein complex

Organism: Rattus norvegicus
Source: Gene Ontology annotations
Aspect: cellular component
Further genes annotated only to more specific terms: 1818
Evidence codes: IBA biological aspect of ancestor; IDA direct assay; IEA electronic annotation; ISO sequence orthology; ISS sequence or structural similarity

A macromolecular complex that contains both RNA and protein molecules.

Genes annotated directly (23):
- Ago2 (argonaute RISC catalytic component 2): part of, IDA PMID:23041308; ISO
- Aqp7 (aquaporin 7): part of, IDA PMID:9931374
- Dhx9 (DExH-box helicase 9): part of, IBA; IEA; ISO
- Eef2 (eukaryotic translation elongation factor 2): part of, IDA PMID:12891704; IDA PMID:3801485; IBA; IEA; 1 more
- Eif4a3 (eukaryotic translation initiation factor 4A3): part of, IDA PMID:17632064
- Elavl1 (ELAV like RNA binding protein 1): part of, IEA; ISS; ISO
- Hnrnpa3 (heterogeneous nuclear ribonucleoprotein A3): part of, IDA PMID:11937625; IEA
- Hnrnpab (heterogeneous nuclear ribonucleoprotein A/B): part of, IDA PMID:11937625; ISO
- Hnrnpu (heterogeneous nuclear ribonucleoprotein U): part of, IDA PMID:12855701; IDA PMID:20554522; IBA; IEA; 1 more
- Larp7 (La ribonucleoprotein 7, transcriptional regulator): part of, IEA; ISS; ISO
- LOC100911361 (heterogeneous nuclear ribonucleoprotein A3-like): part of, IDA PMID:11937625; IEA
- LOC120096281 (heterogeneous nuclear ribonucleoprotein A3-like): part of, IDA PMID:11937625; IEA
- Lsm1 (LSM1 homolog, mRNA degradation associated): part of, IDA PMID:19188494
- Mrpl10 (mitochondrial ribosomal protein L10): part of, ISS
- Myo5a (myosin VA): part of, IDA PMID:24272908
- Pabpc1 (poly(A) binding protein, cytoplasmic 1): part of, ISS; IBA; ISO
- Ro60 (Ro60, Y RNA binding protein): part of, IBA; IEA; ISO
- Rpl5 (ribosomal protein L5): part of, IDA PMID:1665486; IDA PMID:8982850; ISO
- Rps2 (ribosomal protein S2): part of, IDA PMID:344063
- Syncrip (synaptotagmin binding, cytoplasmic RNA interacting protein): part of, ISS; IBA; ISO
- Tep1 (telomerase associated protein 1): part of, IDA PMID:10864046
- Tia1 (TIA1 cytotoxic granule-associated RNA binding protein): part of, IDA PMID:12855701
- Tial1 (Tia1 cytotoxic granule-associated RNA binding protein-like 1): part of, IDA PMID:12855701

Genes annotated directly: part of, IEA (23):
- Rpp21 (ribonuclease P subunit p21)
- Rps2-ps17 (ribosomal protein S2, pseudogene 17)
- Elavl3 (ELAV like RNA binding protein 3)
- AABR07049918.1
- Rpl7a (ribosomal protein L7A)
- Rps2-ps42 (ribosomal protein S2, pseudogene 42)
- Zscan12 (zinc finger and SCAN domain containing 12)
- LOC134483817 (large ribosomal subunit protein eL8-like)
- LOC134486107 (large ribosomal subunit protein eL8-like)
- ENSRNOG00000068920
- Rps3l1 (ribosomal protein S3 like 1)
- Snu13 (small nuclear ribonucleoprotein 13)
- Larp6 (La ribonucleoprotein 6, translational regulator)
- Mrps5 (mitochondrial ribosomal protein S5)
- Snu13l1 (small nuclear ribonucleoprotein 13 like 1)
- Elavl2 (ELAV like RNA binding protein 2)
- LOC108349436 (40S ribosomal protein S2 pseudogene)
- Elavl4 (ELAV like RNA binding protein 4)
- AABR07007121.1
- AABR07048397.1
- AC128901.1
- Ssb (small RNA binding exonuclease protection factor La)
- Ssbl1 (small RNA binding exonuclease protection factor La like 1)

Genes annotated directly: part of, ISO (54):
- Actb (actin, beta)
- Atxn2 (ataxin 2)
- Brca1 (BRCA1, DNA repair associated)
- Casc3 (CASC3 exon junction complex subunit)
- Cbx1 (chromobox 1)
- Cbx3 (chromobox 3)
- Cbx5 (chromobox 5)
- Cpsf6 (cleavage and polyadenylation specific factor 6)
- Csnk1a1 (casein kinase 1, alpha 1)
- Csnk1e (casein kinase 1, epsilon)
- Ddx4 (DEAD-box helicase 4)
- Dyrk1a (dual specificity tyrosine phosphorylation regulated kinase 1A)
- Dyrk2 (dual specificity tyrosine phosphorylation regulated kinase 2)
- Fmr1 (fragile X messenger ribonucleoprotein 1)
- Gapdh (glyceraldehyde-3-phosphate dehydrogenase)
- Gsk3b (glycogen synthase kinase 3 beta)
- Gtf3c1 (general transcription factor IIIC subunit 1)
- Hsf1 (heat shock transcription factor 1)
- Hspa1a (heat shock protein family A (Hsp70) member 1A)
- Hspa1b (heat shock protein family A (Hsp70) member 1B)
- Ighmbp2 (immunoglobulin mu DNA binding protein 2)
- Jakmip1 (janus kinase and microtubule interacting protein 1)
- Jarid2 (jumonji and AT-rich interaction domain containing 2)
- Jmjd6 (jumonji domain containing 6, arginine demethylase and lysine hydroxylase)
- Jrk (Jrk helix-turn-helix protein)
- LOC120097492 (uncharacterized LOC120097492)
- Lrpprc (leucine-rich pentatricopeptide repeat containing)
- Mepce (methylphosphate capping enzyme)
- Nup62 (nucleoporin 62)
- Pabpn1 (poly(A) binding protein, nuclear 1)
- Rhot1 (ras homolog family member T1)
- Rnf2 (ring finger protein 2)
- Rpl13a (ribosomal protein L13A)
- Rpl22 (ribosomal protein L22)
- Rpl26 (ribosomal protein L26)
- Rpl4 (ribosomal protein L4)
- Rpl7 (ribosomal protein L7)
- Rps5 (ribosomal protein S5)
- Rps6 (ribosomal protein S6)
- Rps7 (ribosomal protein S7)
- Rps9l1 (ribosomal protein S9 like 1)
- Ruvbl1 (RuvB-like AAA ATPase 1)
- Setdb1 (SET domain bifurcated histone lysine methyltransferase 1)
- Slirp (SRA stem-loop interacting RNA binding protein)
- Stau1 (staufen double-stranded RNA binding protein 1)
- Suv39h1 (SUV39H1 histone lysine methyltransferase)
- Tdrd1 (tudor domain containing 1)
- Tdrd6 (tudor domain containing 6)
- Tdrd7 (tudor domain containing 7)
- Xrcc5 (X-ray repair cross complementing 5)
- Ybx2 (Y box binding protein 2)
- Yy1 (YY1 transcription factor)
- Zc3h14 (zinc finger CCCH type containing 14)
- Zc3h18 (zinc finger CCCH-type containing 18)

Genes annotated directly: part of, IEA; IBA (4):
- Celf2 (CUGBP, Elav-like family member 2)
- Rbms1 (RNA binding motif, single stranded interacting protein 1)
- Rbms3 (RNA binding motif, single stranded interacting protein 3)
- Rbms2 (RNA binding motif, single stranded interacting protein 2)

Genes annotated directly: part of, IBA (43):
AABR07004232.1, AABR07011733.1, AABR07013425.1, AABR07018132.1, AABR07018556.1, AABR07025089.1, AABR07055527.1, AABR07064590.1, AC132740.1, Celf1, Celf3, Celf5, Ddx17, Efl1, ENSRNOG00000062952, ENSRNOG00000063041, ENSRNOG00000063117, ENSRNOG00000063521, ENSRNOG00000063582, ENSRNOG00000067098, ENSRNOG00000067427, ENSRNOG00000068795, ENSRNOG00000069050, ENSRNOG00000069224, Esrp1,
Esrp2, Grsf1, Hnrnpf, Hnrnph1, Hnrnph3, Hnrnpm, LOC120102832, Myef2, Pabpc1l, Pabpc1l2a, Pabpc1l2b, Pabpc2, Pabpc5, Pabpc6, Pih1d1, Rbm45, Rpl19l4, Secisbp2l

Genes annotated directly: part of, IBA; ISO (5):
Npm1, Secisbp2, Hnrnpr, Hnrnph2, Pabpc4

Genes annotated directly: part of, ISS; ISO (23):
Actn4 Fblim1 Hnrnpa1 Hnrnpa2b1 Hnrnpk Hnrnpl Hspa8 Ilf2 Ilf3 Mrpl41 Nsrp1 Nucleolin Rnf135 Rplp0 Rps3 Rps3a Rps4x Rps8 Rps9 Top2a Ybx1 Zfp36 Zfp36l1

Genes annotated directly: part of, IEA; ISO (22):
Akap8l, Bop1, Dazap1, Ddx1, Ddx5, Eefsec, Eprs1, Erg, Hdac1, Iqgap1, Kdm5b, Lrrk2, Nfatc2, Phax, Rig1, Rpl27, Ruvbl2, Slbp, Srrt, Suz12, Xpo1, Zfp827

Genes annotated directly: part of, ISS; IEA; ISO (5):
Tefm, Nup98, Igf2bp1, Hnrnpd, Ncbp1

Shown not to apply (1):
- Sra1 (steroid receptor RNA activator 1): part of, ISO

Identifier: GO:1990904
Synonyms: protein-RNA complex; RNA-protein complex; RNP
Parent terms: is a protein-containing complex
Child terms with annotated genes: spliceosomal complex (216); telomerase holoenzyme complex (22); sno(s)RNA-containing ribonucleoprotein complex (33); small nuclear ribonucleoprotein complex (905); ribonuclease P complex (15); preribosome (115); RNAi effector complex (305); multi-eIF complex (2); translation initiation ternary complex (1); ribosomal subunit (372); signal recognition particle (10); pre-snoRNP complex (6); translation initiation complex (3); cytosolic translation preinitiation complex (20); histone pre-mRNA 3'end processing complex (7); TERT-RMRP complex (1)
